positive regulation of vascular associated smooth muscle cell apoptotic process (GO:1905461)
Homo sapiens, miEAA, GO Annotations indirect mature

microRNAs (458):
hsa-miR-4476 hsa-miR-3916 hsa-miR-4314 hsa-miR-4538 hsa-miR-6861-3p hsa-miR-1287-5p hsa-miR-4500 hsa-miR-4433a-3p hsa-let-7c-5p hsa-miR-376c-5p hsa-miR-329-3p hsa-miR-15b-5p hsa-miR-892c-5p hsa-miR-301b-5p hsa-miR-6771-3p hsa-miR-6733-5p hsa-miR-320a-3p hsa-miR-769-3p hsa-miR-7162-3p hsa-miR-146a-3p hsa-miR-21-5p hsa-miR-4804-3p hsa-miR-3129-5p hsa-miR-3941 hsa-miR-5194
hsa-miR-503-3p hsa-miR-6749-3p hsa-miR-32-5p hsa-miR-6727-3p hsa-miR-4272 hsa-miR-7-5p hsa-miR-4638-3p hsa-miR-1976 hsa-miR-4799-3p hsa-miR-3144-3p hsa-miR-4752 hsa-let-7g-5p hsa-miR-1283 hsa-miR-3163 hsa-miR-4645-3p hsa-miR-204-5p hsa-miR-6731-3p hsa-miR-3148 hsa-miR-6077 hsa-miR-4789-3p hsa-miR-4446-5p hsa-miR-5571-5p hsa-miR-3620-3p hsa-miR-449a hsa-miR-5197-5p
hsa-miR-4303 hsa-miR-4289 hsa-miR-3944-5p hsa-miR-4691-5p hsa-miR-4695-3p hsa-miR-502-3p hsa-miR-3064-3p hsa-miR-3671 hsa-miR-6832-3p hsa-miR-4301 hsa-miR-5003-3p hsa-miR-3156-5p hsa-miR-200b-5p hsa-miR-221-3p hsa-miR-1260b hsa-miR-4254 hsa-miR-16-5p hsa-miR-603 hsa-miR-501-3p hsa-miR-335-5p hsa-miR-331-5p hsa-miR-200b-3p hsa-miR-548au-3p hsa-miR-93-5p hsa-miR-5591-3p
hsa-miR-3135b hsa-miR-6780b-3p hsa-miR-212-3p hsa-miR-139-3p hsa-miR-548aj-3p hsa-let-7f-5p hsa-miR-4482-3p hsa-miR-23c hsa-miR-92b-3p hsa-miR-3619-5p hsa-miR-670-3p hsa-miR-3662 hsa-miR-6753-5p hsa-miR-4778-5p hsa-miR-619-5p hsa-miR-8053 hsa-miR-302a-5p hsa-miR-548aq-3p hsa-miR-5697 hsa-miR-519d-5p hsa-miR-30c-5p hsa-miR-6730-5p hsa-miR-548aj-5p hsa-miR-614 hsa-miR-4433b-5p
hsa-miR-144-5p hsa-miR-6751-3p hsa-miR-1260a hsa-miR-7159-3p hsa-miR-4680-3p hsa-miR-329-5p hsa-miR-573 hsa-miR-610 hsa-miR-6804-3p hsa-miR-8485 hsa-miR-4266 hsa-miR-195-5p hsa-miR-761 hsa-miR-20a-5p hsa-miR-6506-5p hsa-miR-215-5p hsa-miR-410-3p hsa-miR-34c-5p hsa-miR-590-5p hsa-miR-4780 hsa-miR-527 hsa-miR-103b hsa-miR-24-3p hsa-miR-5189-3p hsa-miR-5191
hsa-miR-216a-5p hsa-miR-4765 hsa-miR-4445-3p hsa-miR-561-5p hsa-miR-548x-3p hsa-miR-3121-3p hsa-miR-27b-3p hsa-miR-3690 hsa-miR-125a-5p hsa-miR-4748 hsa-miR-506-5p hsa-miR-545-3p hsa-miR-5689 hsa-miR-655-5p hsa-miR-141-3p hsa-miR-765 hsa-miR-4720-5p hsa-miR-21-3p hsa-miR-5681b hsa-miR-4738-3p hsa-let-7i-5p hsa-miR-875-5p hsa-miR-5588-5p hsa-miR-6783-3p hsa-miR-6757-5p
hsa-miR-5683 hsa-miR-3605-5p hsa-miR-30a-5p hsa-miR-548az-5p hsa-miR-483-3p hsa-miR-8085 hsa-miR-548p hsa-miR-548m hsa-miR-885-5p hsa-miR-200a-3p hsa-miR-138-5p hsa-miR-3646 hsa-miR-4795-5p hsa-miR-27a-3p hsa-miR-5586-3p hsa-miR-497-5p hsa-miR-4642 hsa-miR-101-3p hsa-miR-193b-3p hsa-miR-548aa hsa-miR-6731-5p hsa-miR-2116-3p hsa-miR-4644 hsa-miR-6509-5p hsa-miR-199a-3p
hsa-miR-210-3p hsa-miR-7849-3p hsa-miR-1285-5p hsa-miR-4516 hsa-miR-10b-5p hsa-miR-6887-3p hsa-miR-4491 hsa-miR-548g-5p hsa-miR-142-5p hsa-miR-6780b-5p hsa-miR-183-3p hsa-miR-129-2-3p hsa-miR-548x-5p hsa-miR-1245b-3p hsa-miR-200c-5p hsa-miR-3184-5p hsa-miR-3130-3p hsa-miR-562 hsa-miR-6868-5p hsa-miR-6833-5p hsa-miR-4722-3p hsa-miR-218-5p hsa-miR-425-5p hsa-miR-6508-5p hsa-miR-217-5p
hsa-miR-1-3p hsa-miR-4786-3p hsa-miR-6758-3p hsa-miR-548am-3p hsa-miR-6717-5p hsa-miR-1252-5p hsa-miR-548j-3p hsa-miR-522-3p hsa-miR-607 hsa-miR-6849-5p hsa-miR-208a-3p hsa-miR-195-3p hsa-miR-200a-5p hsa-miR-484 hsa-miR-4325 hsa-miR-938 hsa-miR-3123 hsa-miR-6816-3p hsa-miR-6792-3p hsa-miR-577 hsa-miR-4474-5p hsa-miR-518a-5p hsa-miR-9500 hsa-miR-449b-5p hsa-miR-211-5p
hsa-miR-6509-3p hsa-miR-4424 hsa-miR-196a-5p hsa-miR-5089-5p hsa-miR-4298 hsa-miR-1265 hsa-miR-4662a-5p hsa-miR-4279 hsa-miR-130b-3p hsa-miR-3190-3p hsa-miR-2276-5p hsa-miR-1825 hsa-miR-6788-5p hsa-miR-3128 hsa-miR-6861-5p hsa-miR-5703 hsa-miR-6795-3p hsa-miR-185-5p hsa-miR-140-5p hsa-miR-222-5p hsa-miR-651-3p hsa-miR-409-5p hsa-miR-503-5p hsa-miR-224-3p hsa-miR-3925-5p
hsa-miR-9-5p hsa-miR-5582-3p hsa-let-7e-5p hsa-miR-551b-5p hsa-miR-4715-3p hsa-miR-520d-5p hsa-miR-92a-3p hsa-miR-548as-3p hsa-miR-874-3p hsa-miR-3681-5p hsa-miR-513b-5p hsa-miR-17-3p hsa-miR-4773 hsa-miR-3611 hsa-miR-3659 hsa-miR-186-3p hsa-miR-23b-3p hsa-miR-10a-3p hsa-miR-519d-3p hsa-miR-660-5p hsa-miR-548ah-3p hsa-miR-1252-3p hsa-miR-6747-3p hsa-miR-5579-3p hsa-miR-8065
hsa-miR-644a hsa-miR-6124 hsa-miR-6873-5p hsa-miR-4436b-3p hsa-miR-4725-3p hsa-miR-99b-5p hsa-miR-330-3p hsa-miR-6735-5p hsa-miR-130a-3p hsa-miR-4306 hsa-miR-4694-3p hsa-miR-539-5p hsa-miR-128-3p hsa-miR-3120-3p hsa-miR-671-5p hsa-miR-32-3p hsa-miR-526b-3p hsa-miR-548g-3p hsa-miR-301a-5p hsa-miR-638 hsa-miR-1911-3p hsa-miR-490-5p hsa-miR-6876-5p hsa-miR-339-5p hsa-miR-192-5p
hsa-miR-2110 hsa-miR-6738-5p hsa-miR-499a-5p hsa-miR-623 hsa-miR-548n hsa-miR-5583-3p hsa-miR-4531 hsa-miR-4709-5p hsa-miR-150-3p hsa-miR-593-3p hsa-miR-130a-5p hsa-miR-583 hsa-miR-6826-5p hsa-miR-524-5p hsa-miR-4436b-5p hsa-miR-505-3p hsa-miR-128-1-5p hsa-miR-3125 hsa-miR-532-3p hsa-miR-7847-3p hsa-miR-149-5p hsa-miR-342-3p hsa-miR-4755-5p hsa-miR-6515-3p hsa-miR-744-3p
hsa-miR-4684-3p hsa-miR-199b-5p hsa-miR-30c-2-3p hsa-miR-181c-3p hsa-miR-633 hsa-miR-4434 hsa-miR-17-5p hsa-miR-8067 hsa-miR-6499-3p hsa-miR-548ap-3p hsa-miR-1233-5p hsa-miR-3658 hsa-miR-376b-3p hsa-miR-500a-3p hsa-miR-4653-5p hsa-miR-98-5p hsa-miR-3159 hsa-miR-548c-3p hsa-miR-548t-3p hsa-miR-188-3p hsa-miR-4764-5p hsa-miR-4742-5p hsa-miR-7843-5p hsa-miR-106a-5p hsa-miR-3153
hsa-miR-6867-5p hsa-let-7d-5p hsa-miR-150-5p hsa-miR-1206 hsa-miR-1236-5p hsa-miR-1302 hsa-miR-34a-5p hsa-miR-6871-5p hsa-miR-6739-5p hsa-miR-4646-3p hsa-miR-4271 hsa-miR-1179 hsa-miR-20b-5p hsa-let-7a-5p hsa-miR-4695-5p hsa-miR-4496 hsa-miR-202-3p hsa-miR-376a-3p hsa-miR-4632-5p hsa-miR-6888-5p hsa-miR-7977 hsa-miR-4720-3p hsa-miR-8080 hsa-miR-3156-3p hsa-miR-4803
hsa-miR-4713-3p hsa-miR-548av-3p hsa-miR-6756-3p hsa-miR-4316 hsa-let-7b-5p hsa-miR-885-3p hsa-miR-4464 hsa-miR-129-1-3p hsa-miR-548ae-3p hsa-miR-100-3p hsa-miR-1294 hsa-miR-1914-3p hsa-miR-3921 hsa-miR-26a-1-3p hsa-miR-5197-3p hsa-miR-423-5p hsa-miR-340-5p hsa-miR-7159-5p hsa-miR-199b-3p hsa-miR-4524a-3p hsa-miR-182-5p hsa-miR-450b-3p hsa-miR-4458 hsa-miR-544a hsa-miR-15a-5p
hsa-miR-30c-1-3p hsa-miR-4732-3p hsa-miR-5590-3p hsa-miR-6879-5p hsa-miR-181b-5p hsa-miR-222-3p hsa-miR-125b-5p hsa-miR-4668-5p hsa-miR-362-3p hsa-miR-376b-5p hsa-miR-6826-3p hsa-miR-421 hsa-miR-6778-3p hsa-miR-4714-3p hsa-miR-125b-1-3p hsa-miR-548t-5p hsa-miR-183-5p hsa-miR-145-5p hsa-miR-377-3p hsa-miR-3127-3p hsa-miR-552-3p hsa-miR-6814-5p hsa-miR-4282 hsa-miR-5093 hsa-miR-3914
hsa-miR-4495 hsa-miR-23a-3p hsa-miR-4763-5p hsa-miR-4678 hsa-miR-203a-3p hsa-miR-6859-5p hsa-miR-200c-3p hsa-miR-5192 hsa-miR-513b-3p hsa-miR-6878-5p hsa-miR-4657 hsa-miR-106b-5p hsa-miR-1343-3p hsa-miR-759 hsa-miR-3616-5p hsa-miR-155-5p hsa-miR-764 hsa-miR-6734-5p hsa-miR-5006-3p hsa-miR-1199-5p hsa-miR-4453 hsa-miR-145-3p hsa-miR-93-3p hsa-miR-936 hsa-miR-4524b-3p
hsa-miR-199a-5p hsa-miR-6892-5p hsa-miR-4793-3p hsa-miR-4698 hsa-miR-203a-5p hsa-miR-4302 hsa-miR-1263 hsa-miR-197-3p
